indole-3-glycerol-phosphate lyase activity
Aspergillus nidulans FGSC A4, Gene Ontology annotations

Catalysis of the reaction: (1S,2R)-1-C-(indol-3-yl)glycerol 3-phosphate = indole + D-glyceraldehyde 3-phosphate.

Identifier: GO:0033984
Parent terms: is a aldehyde-lyase activity
Aspect: molecular function
Evidence codes: IEA electronic annotation

Genes annotated directly (1):
- trpB (tryptophan synthase TRP5): enables, IEA
